Phenotype: otic vesicle posterior protrusion
Species: Danio rerio
Database: ZFIN single-gene phenotypes, by affected structure or process
Description: Otic vesicle protrusion that is anteriorly located and gives rise to the pillar of the posterior semicircular canal.
Identifier: ZFA:0000412
Parent terms: is a otic vesicle protrusion
Aspect: zebrafish anatomy

Genes whose perturbation gives this phenotype (1):
- ext2 (exostosin glycosyltransferase 2): (increased amount) ext2<tw25e/tw25e> ZDB-PUB-220914-11; (absent) ext2<tw25e/tw25e> ZDB-PUB-220914-11
